Organism: Caenorhabditis elegans
Source: Alliance of Genome Resources curated wild-type expression

Genes expressed here (2):
- egl-18 (Putative transcription factor egl-18): (Nematoda Life Stage, in situ reporter) PMID:11532911
- elt-6 (Transcription factor elt-6): (Nematoda Life Stage, in situ reporter) PMID:11532911

Structure: MSpapaaa
embryonic cell
Identifier: WBbt:0006191
Parent terms: is a embryonic cell
